Organism: Homo sapiens
Source: DisGeNET, all sources
Class: Disease or Syndrome

Score 0.3 or more (3):
AFF2, FMR1, APP

Score 0.1 to 0.3 (1):
SERPINA1

Score below 0.1, mostly text-mined (7):
AFF2, AFM, FMR1, GTF2A1L, STON1, BLTP1, STON1-GTF2A1L

Disease: FRAXE Syndrome
UMLS: C0751157
